Deformed rib cage
Homo sapiens, Human Phenotype Ontology gene annotations

Malformation of the rib cage.

Identifier: HP:0000886
Parent terms: is a Abnormal rib cage morphology

Genes with this phenotype in their diseases (7):
- CYP27B1 (cytochrome P450 family 27 subfamily B member 1): vitamin D-dependent rickets, type 1A (OMIM:264700); Hypocalcemic vitamin D-dependent rickets (ORPHA:289157, very frequent)
- CYP2R1 (cytochrome P450 family 2 subfamily R member 1): vitamin D hydroxylation-deficient rickets, type 1B (OMIM:600081); Hypocalcemic vitamin D-dependent rickets (ORPHA:289157, very frequent)
- DNAJC21 (DnaJ heat shock protein family (Hsp40) member C21): Shwachman-Diamond syndrome (ORPHA:811, occasional)
- EFL1 (elongation factor like GTPase 1): Shwachman-Diamond syndrome (ORPHA:811, occasional)
- SBDS (SBDS ribosome maturation factor): Shwachman-Diamond syndrome (ORPHA:811, occasional)
- SLC34A3 (solute carrier family 34 member 3): hereditary hypophosphatemic rickets with hypercalciuria (OMIM:241530)
- VDR (vitamin D receptor): vitamin D-dependent rickets, type 2A (OMIM:277440)
